GO term: serine racemase activity
Species: Mus musculus
Database: Gene Ontology annotations
Description: Catalysis of the reaction: L-serine = D-serine.
Identifier: GO:0030378
Parent terms: is a amino-acid racemase activity
Aspect: molecular function
Evidence codes: IBA biological aspect of ancestor; IDA direct assay; IEA electronic annotation; ISO sequence orthology

Genes annotated directly (1):
- Srr (serine racemase): enables, IDA PMID:10557334; IDA PMID:12021263; IDA PMID:15536068; IDA PMID:15710237; 6 more
